# GOBP_PHENOL_CONTAINING_COMPOUND_BIOSYNTHETIC_PROCESS

Organism: Homo sapiens
Source: MSigDB 2026.2.Hs, GO biological process

phenol-containing compound biosynthetic process

Members (40):
- TGFB2 (transforming growth factor beta 2)
- RAB38 (RAB38, member RAS oncogene family)
- GCH1 (GTP cyclohydrolase 1)
- DDC (dopa decarboxylase)
- DAO (D-amino acid oxidase)
- ZEB2 (zinc finger E-box binding homeobox 2)
- MGRN1 (mahogunin ring finger 1)
- DBH (dopamine beta-hydroxylase)
- ASIP (agouti signaling protein)
- CTNS (cystinosin, lysosomal cystine transporter)
- SLC45A2 (solute carrier family 45 member 2)
- CITED1 (Cbp/p300 interacting transactivator with ED-rich tail 1)
- TYRP1 (tyrosinase related protein 1)
- GATA3 (GATA binding protein 3)
- DCT (dopachrome tautomerase)
- APPL1 (adaptor protein, phosphotyrosine interacting with PH domain and leucine zipper 1)
- PARK7 (Parkinsonism associated deglycase)
- GIPC1 (GIPC PDZ domain containing family member 1)
- ATP7A (ATPase copper transporting alpha)
- CDH3 (cadherin 3)
- SNCA (synuclein alpha)
- INSM1 (INSM transcriptional repressor 1)
- KL (klotho)
- OPN3 (opsin 3)
- PMEL (premelanosome protein)
- TRPC1 (transient receptor potential cation channel subfamily C member 1)
- TYR (tyrosinase)
- NT5DC2 (5'-nucleotidase domain containing 2)
- PAH (phenylalanine hydroxylase)
- TPH1 (tryptophan hydroxylase 1)
- TPH2 (tryptophan hydroxylase 2)
- OCA2 (OCA2 melanosomal transmembrane protein)
- MC1R (melanocortin 1 receptor)
- VPS35 (VPS35 retromer complex component)
- WNT5A (Wnt family member 5A)
- POMC (proopiomelanocortin)
- RAPGEF2 (Rap guanine nucleotide exchange factor 2)
- MFSD12 (major facilitator superfamily domain containing 12)
- PNMT (phenylethanolamine N-methyltransferase)
- TH (tyrosine hydroxylase)

Exact source: GO:0046189
